# Chronic sinusitis

Organism: Homo sapiens
Source: DisGeNET, all sources
Class: Disease or Syndrome

Score 0.1 to 0.3 (53):
ALOX15, ZMYND10, CD79B, DNAH5, DRC4, HLA-DQA1, MGP, PGM3, TAS2R38, RPGR, SPAG1, TAP1, TAP2, TAPBP, OFD1, DNAH11, CCNO, POSTN, DNAAF11, DNAH1, DNAI1, STK36, BLNK, NME8, HYDIN,
DNAAF5, CCDC40, ODAD2, DNAAF2, CFAP298, DNAI2, ODAD4, DNAL1, RSPH3, CFAP300, DRC2, RSPH1, DRC1, ODAD1, LRRC56, ODAD3, DNAAF1, DNAAF6, DNAAF4, RNF168, RSPH9, GAS2L2, CCDC39, MCIDAS, RSPH4A,
DNAAF3, DNAJB13, DNAAF19

Score below 0.1, mostly text-mined (152):
CFTR, IL33, TNF, IL5, CXCL8, IL17A, MMP9, TWIST1, MYDGF, IL25, MMP2, SLC26A4, TGFB1, SCGB1A1, TLR9, TSLP, ARG2, CAMP, CHI3L1, F2RL1, NR3C1, IL4, IL6, IL10, IL13,
LYZ, MUC5AC, ABCB1, PLA2G1B, PTGDS, PTGS1, SELE, VEGFA, YWHAZ, CCL26, PTGDR2, MMRN1, PLB1, AHR, AOAH, BCL2, C3, C4BPA, CASP3, CAV1, RUNX2, SERPINH1, CD1C, CD8A, TNFRSF8,
CLC, COL17A1, CSF2, CST1, CYP11A1, CYP11B1, DEFB4A, DMBT1, DPP4, DSG3, EGFR, EGR2, CTTN, EREG, F3, GJB1, GJB2, GSK3B, HGF, HMGB1, HSD11B1, HSD11B2, HSPA4, ICAM1, IFNA1,
IFNA13, IFNG, IL1B, IL4R, IL9, IL16, KIT, LTA, CD180, MET, MMP1, MT-CO2, MUC1, NOS1, PCDH1, PGA5, SERPINA1, MAPK8, PTGS2, RNASE2, RNASE3, S100A12, CCL5, CXCL6, CXCL12,
SFTPB, SFTPD, SIPA1, SMN1, SMN2, SPARC, SPP1, TFF1, TFPI, TGFA, TLR2, TLR4, TP73, TNFSF11, NR1I2, IL33R, EBI3, PDPN, CYSLTR1, HPSE, SPINK5, DSTN, IL37, HPGDS, IL19,
IL22, WDPCP, BPIFA1, DUOX1, SLC52A1, ACKR3, CYSLTR2, IL22RA1, IL21, TRPV4, CRLF2, HAVCR2, GLCCI1, SCGB3A2, TRPV3, COPD, ANKRD36, MIR150, MIR21, PLF, PGA3, PGA4, SFTPA1, MUC5B, MUC8,
DEFB4B, MTCO2P12

UMLS: C0149516
